Organism: Mus musculus
Source: miEAA, MNDR mature

microRNAs (1):
mmu-miR-145a-5p

microRNA set: Cicatrix
